# negative regulation of terminal cell fate specification, open tracheal system

Organism: Drosophila melanogaster
Source: Gene Ontology annotations
Aspect: biological process
Evidence codes: IMP mutant phenotype

Any process that restricts, stops or prevents a cell from adopting a terminal cell fate in an open tracheal system. Once the terminal and fusion fates have been correctly induced, inhibitory feedback loops prevent the remaining branch cells from assuming similar fates.

Genes annotated directly (3):
- aop (anterior open): involved in, IMP PMID:23444354
- mir-14 (mir-14 stem loop): involved in, IMP PMID:24931604
- salm (spalt major): involved in, IMP PMID:23444354

Identifier: GO:0035155
Synonyms: down regulation of terminal cell fate specification; down-regulation of terminal cell fate specification; downregulation of terminal cell fate specification; negative regulation of terminal cell fate specification
Parent terms: is a negative regulation of cell fate specification; is a negative regulation of multicellular organismal process
Regulates: negatively regulates terminal cell fate specification, open tracheal system
